Organism: Mus musculus
Source: MSigDB 2026.2.Mm, GO biological process

Members (12):
- Acmsd (amino carboxymuconate semialdehyde decarboxylase)
- Aspa (aspartoacylase)
- Folh1 (folate hydrolase 1)
- Gls (glutaminase)
- Got1 (glutamic-oxaloacetic transaminase 1, soluble)
- Got1l1 (glutamic-oxaloacetic transaminase 1-like 1)
- Got2 (glutamatic-oxaloacetic transaminase 2, mitochondrial)
- Haao (3-hydroxyanthranilate 3,4-dioxygenase)
- Htt (huntingtin)
- Ido1 (indoleamine 2,3-dioxygenase 1)
- Kmo (kynurenine 3-monooxygenase)
- Kynu (kynureninase)

Gene list: GOBP_DICARBOXYLIC_ACID_BIOSYNTHETIC_PROCESS
dicarboxylic acid biosynthetic process
Exact source: GO:0043650
